# retinitis pigmentosa 39

Organism: Homo sapiens
Source: Alliance of Genome Resources disease annotations
Evidence codes: IAGP association of genotype and phenotype

A retinitis pigmentosa that has material basis in mutation in the USH2A gene on chromosome 1q41.

Associated genes (1):
- USH2A (usherin): implicated, IAGP

Identifier: DOID:0110360
Synonyms: RP39
Parent terms: is a retinitis pigmentosa
